Organism: Homo sapiens
Source: Enrichr library GWAS Catalog 2025
Set type: genes mapped to variants associated with a trait
Resource: https://www.ebi.ac.uk/gwas

Genes (27):
VEGFC, KCNQ5, KIF4B, EPHA5, H4C1, SGCD, GPC5, HLA-DRA, MAD2L1, SCGB1D4, BTNL2, SORBS3, HLA-B, PHACTR1, AOAH, ZFP90, HLA-C, ZBTB20, SCGB2A2, H3C3, EVI5L, GALNT14, DEPTOR, CMTM8, MCM8,
DNAJC5B, PPP3CC

Gene set: HIV-1 VIRAL SETPOINT
